Homeostatic chondrocyte, Cartilage
Homo sapiens, CellMarker 2.0

Papers: Comparison of the major cell populations among osteoarthritis, Kashin-Beck disease and healthy chondrocytes by single-cell RNA-seq analysis. Cell death & disease 2021 (PMID 34045450)
Tissue: Cartilage
Condition: normal

Marker genes (4):
- TXNIP (thioredoxin interacting protein): experiment (PMID 34045450)
- GDF15 (growth differentiation factor 15): experiment (PMID 34045450)
- IFITM3 (interferon induced transmembrane protein 3): experiment (PMID 34045450)
- TIMP1 (TIMP metallopeptidase inhibitor 1): experiment (PMID 34045450)
